microRNA set: B cell chemotaxis across high endothelial venule (GO:0035769)
Species: Mus musculus
Database: miEAA, GO Annotations indirect mature

microRNAs (2):
mmu-miR-122-5p, mmu-miR-186-5p
